Set: metabolic
Species: Homo sapiens
Database: Harmonizome dataset Phosphosite Textmining Biological Term Annotations
Set type: biological term
Association: protein-biological term associations by occurrence of biological term in abstracts of publications describing phosphosite on protein
Measurement: association by text-mining

Genes (224):
A1CF ACACA ACACB ACLY ACO1 ADRB2 AKT1 AKT1S1 APOA1 APOBEC1 AQP2 ARHGAP22 ARHGEF7 ARNT ARRB2 ATIC ATM ATP5PD ATP6V1A BAD BAX BDKRB2 BMAL1 C5AR2 CAD
CDK1 CDK5R1 CDKN1B CDKN2D CDX2 CEACAM1 CEBPA CEBPB CFTR CHEK1 CHEK2 CKAP4 CLK2 COX4I1 CREB1 CRTC2 CSNK1E CTBP1 CTBP2 CTNNB1 CTPS2 CYTH3 DLG1 DNMT1 EDC3
EEF2 EEF2K EGFR EIF2S1 EIF4E EIF4EBP1 EIF4G1 ELAVL1 ELK1 EP300 EPB41 ERBB2 ERBB3 ERN1 FEN1 FOXA2 FOXO1 FOXO3 GABBR1 GABBR2 GABRA4 GABRB3 GATA2 GHR GJA1
GJA8 GJC1 GSK3A GSK3B GSTP1 GUCY2C GYS1 H2AX H2BC15 H2BC3 H3C1 H3C14 HMGCS2 HNF4A HSPB1 HTR2A IGFBP1 IKBKB INSR IRS1 ISCU ITGA4 JUN KCNB1 KCNJ1
KCNJ11 KCNK2 KLF16 KPNA2 L1CAM LGALS3 LIPE LMNA LRRK2 MAFA MAP1LC3A MAP1LC3B MAP4 MAPK1 MAPK14 MAPK3 MAPK8 MET MKNK1 MME MRE11 MST1R MTOR MYC NABP2
NACA NBN NCOA3 NDRG1 NDRG2 NFATC4 NFKB1 NFKBIA NFKBIB NHERF1 NOS1 NOS3 NR0B2 NR1H3 NR2C1 NR2C2 NR3C1 NR5A2 NRIP1 OPRD1 OXSR1 PDHA1 PDK1 PDPK1 PDX1
PDZD11 PDZK1 PFKFB1 PFKFB2 PGAM1 PGM1 PHGDH PKM PLCB3 PLIN1 PLK1 PML POLR2A PPARA PPARGC1A PPP1CA PPP1R12A PPP1R1B PPP1R3A PREX1 PRKAA1 PRKAA2 PRKAB1 PRKACA PRKAR2A
PRKAR2B PSEN2 PSMC5 PTEN PTK2 RAG1 RB1 RELA RPS6 RPS6KB1 RPTOR RUNX2 RYR2 SCN5A SH2B2 SIRT1 SLC12A1 SLC12A3 SLC18A3 SLC6A4 SLC9A1 SMAD2 SMARCD3 SNAPIN SRC
SREBF1 SSB STAT3 STAT5B STK11 STK39 STXBP3 SYK TACSTD2 TBC1D4 TBXA2R TH TNNI3 TP53 TRPC6 TRPV6 TSC1 TSC2 TTK USF1 USP8 VASP WNK1 ZNF692
